fumarase deficiency
Caenorhabditis elegans, Alliance of Genome Resources disease annotations

An amino acid metabolic disorder characterized by metabolic acidosis, elevated levels of fumaric acid in the urine, early-onset hypotonia, profound psychomotor retardation, and brain abnormalities that has material basis in homozygous or compound heterozygous mutation in FH on 1q43.

Identifier: DOID:0111261
Synonyms: FMRD; fumarate hydratase deficiency; fumaric aciduria
Parent terms: is a autosomal recessive disease; is a Muscle Hypotonia; is a Psychomotor Disorders; is a amino acid metabolic disorder
Evidence codes: IEA electronic annotation

Associated genes (1):
- fum-1 (putative fumarate hydratase, mitochondrial): implicated via orthology, IEA based on FH (Hsa)
